GO term: coenzyme A metabolic process
Species: Saccharomyces cerevisiae S288C
Database: Gene Ontology annotations
Description: The chemical reactions and pathways involving coenzyme A, 3'-phosphoadenosine-(5')diphospho(4')pantatheine, an acyl carrier in many acylation and acyl-transfer reactions in which the intermediate is a thiol ester.
Identifier: GO:0015936
Synonyms: CoA metabolism; coenzyme A metabolism
Parent terms: is a nucleoside phosphate metabolic process; is a sulfur compound metabolic process; is a purine-containing compound metabolic process
Child terms with annotated genes: coenzyme A biosynthetic process (12); coenzyme A catabolic process (1)
Aspect: biological process
Evidence codes: IEA electronic annotation

Genes annotated directly (2):
- HMG1 (hydroxymethylglutaryl-CoA reductase (NADPH) HMG1): involved in, IEA
- HMG2 (hydroxymethylglutaryl-CoA reductase (NADPH) HMG2): involved in, IEA

Further genes annotated to more specific terms (13):
- ECM31 (3-methyl-2-oxobutanoate hydroxymethyltransferase)
- CAB3 (phosphopantothenoylcysteine decarboxylase complex subunit CAB3)
- FMS1 (polyamine oxidase)
- CAB5 (putative dephospho-CoA kinase)
- SIS2 (phosphopantothenoylcysteine decarboxylase complex subunit SIS2)
- CAB1 (pantothenate kinase)
- ALD2 (aldehyde dehydrogenase (NAD(+)) ALD2)
- PAN5 (2-dehydropantoate 2-reductase PAN5)
- PAN6 (pantoate--beta-alanine ligase PAN6)
- CAB2 (phosphopantothenate--cysteine ligase CAB2)
- PCD1 (8-oxo-dGTP diphosphatase)
- VHS3 (phosphopantothenoylcysteine decarboxylase complex subunit VHS3)
- CAB4 (putative pantetheine-phosphate adenylyltransferase)
